Organism: Homo sapiens
Source: Enrichr library COVID-19 Related Gene Sets 2021
Set type: gene sets from coronavirus studies: infection signatures, host interactors and screen hits
Resource: https://maayanlab.cloud/covid19/

Genes (11):
- BRCA1 (BRCA1 DNA repair associated)
- GRB2 (growth factor receptor bound protein 2)
- RBL1 (RB transcriptional corepressor like 1)
- RB1 (RB transcriptional corepressor 1)
- PFAS (phosphoribosylformylglycinamidine synthase)
- ISG15 (ISG15 ubiquitin like modifier)
- RBL2 (RB transcriptional corepressor like 2)
- UBC (ubiquitin C)
- ELAVL1 (ELAV like RNA binding protein 1)
- STAT1 (signal transducer and activator of transcription 1)
- UBB (ubiquitin B)

Gene set: SARS coronavirus 2-O-ribose methyltransferase (2-o-MT) (gene: orf1ab) from Virus-Host PPI P-HIPSTer 2020
